# Microcephaly with Mental Retardation and Digital Anomalies

Organism: Homo sapiens
Source: Rat Genome Database disease ontology annotations
Evidence codes: EXP inferred from experiment; IAGP association of genotype and phenotype

Genes annotated directly (1):
- RBBP8 (RB binding protein 8, endonuclease): EXP from CTD; IAGP from ClinVar; IAGP from OMIM; 4 more

Identifier: DOID:9008107
Synonyms: Jawad syndrome; JWDS; Kelly syndrome
Parent terms: is a intellectual disability; is a microcephaly; is a Congenital Hand Deformities
